GO term: inositol biosynthetic process
Species: Bos taurus
Database: Gene Ontology annotations
Description: The chemical reactions and pathways resulting in the formation of inositol, 1,2,3,4,5,6-cyclohexanehexol, a growth factor for animals and microorganisms.
Identifier: GO:0006021
Synonyms: inositol anabolism; inositol biosynthesis; inositol formation; inositol synthesis; vitamin Bh biosynthesis; vitamin Bh biosynthetic process
Parent terms: is a inositol metabolic process; is a polyol biosynthetic process
Aspect: biological process
Evidence codes: IBA biological aspect of ancestor; IEA electronic annotation

Genes annotated directly (2):
- IMPA1 (inositol monophosphatase 1): involved in, IEA
- ISYNA1 (inositol-3-phosphate synthase 1): involved in, IEA; IBA
